GO term: calcitonin family receptor signaling pathway
Species: Gallus gallus
Database: Gene Ontology annotations
Description: A G protein-coupled receptor signaling pathway initiated by an extracellular member of the calcitonin family (e.g. adrenomedullin, adrenomedullin 2 (intermedin), amylin, calcitonin and calcitonin gene-related peptides (CGRPs)) binding to its receptor on the surface of a target cell, and ending with the regulation of a downstream cellular process.
Identifier: GO:0097646
Synonyms: calcitonin family receptor signalling pathway
Parent terms: is a G protein-coupled receptor signaling pathway
Child terms with annotated genes: amylin receptor signaling pathway (2); adrenomedullin receptor signaling pathway (2)
Aspect: biological process
Evidence codes: IEA electronic annotation

Genes annotated directly (1):
- CALCR (calcitonin receptor): involved in, IEA

Further genes annotated to more specific terms (2):
- A0A8V0ZHG0
- RAMP3 (receptor activity modifying protein 3)
